GO term: ESC/E(Z) complex
Species: Xenopus laevis
Database: Gene Ontology annotations
Description: A multimeric protein complex that can methylate lysine-27 and lysine-9 residues of histone H3. In Drosophila the core subunits of the complex include ESC, E(Z), CAF1 (NURF-55) and SU(Z)12. In mammals the core subunits of the complex include EED, EZH2, SUZ12 and RBBP4.
Identifier: GO:0035098
Synonyms: Extra Sex Combs/Enhancer of Zeste complex; polycomb repressive complex 2; PRC2 complex
Parent terms: is a PcG protein complex; is a histone methyltransferase complex
Aspect: cellular component
Evidence codes: IEA electronic annotation; ISS sequence or structural similarity

Genes annotated directly (1):
- aebp2.S (AE binding protein 2 S homeolog): part of, ISS; IEA

Genes annotated directly: part of, ISS (7):
- eed.L (embryonic ectoderm development L homeolog)
- eed.S (embryonic ectoderm development S homeolog)
- ezh2.L (enhancer of zeste 2 polycomb repressive complex 2 subunit L homeolog)
- ezh2.S (enhancer of zeste 2 polycomb repressive complex 2 subunit S homeolog)
- rbbp4.L (retinoblastoma binding protein 4 L homeolog)
- rbbp4.S (retinoblastoma binding protein 4 S homeolog)
- rbbp7.L (retinoblastoma binding protein 7 L homeolog)
